# Skeletal Muscle Reperfusion Injury

Organism: Homo sapiens
Source: Rat Genome Database disease ontology annotations
Evidence codes: IDA direct assay; ISO sequence orthology

Adverse functional, metabolic, or structural changes in ischemic tissues resulting from the restoration of blood flow to skeletal muscle, including swelling; hemorrhage; necrosis; and damage from free radicals.

Genes annotated directly (3):
- ITGAM (integrin subunit alpha M): treatment, ISO PMID:19105227; ISO PMID:26315464
- SERPING1 (serpin family G member 1): treatment, IDA PMID:24585935; IDA PMID:29395422
- ELANE (elastase, neutrophil expressed): ISO PMID:7858993

Identifier: DOID:9004347
Parent terms: is a muscular disease; is a Reperfusion Injury
